# ING4

Organism: Homo sapiens
Source: Harmonizome dataset Pathway Commons Protein-Protein Interactions
Set type: interacting protein
Association: protein-protein associations from low-throughput or high-throughput protein-protein interaction data
Measurement: association by data aggregation

inhibitor of growth family, member 4. This gene encodes a tumor suppressor protein that contains a PHD-finger, which is a common motif in proteins involved in chromatin remodeling. This protein can bind TP53 and EP300/p300, a component of the histone acetyl transferase complex, suggesting its involvement in the TP53-dependent regulatory pathway. Multiple alternatively spliced transcript variants have been observed that encode distinct proteins. [provided by RefSeq, Jul 2008] (NCBI Entrez Gene Database, 51147)

Genes (24):
BECN1, CDC34, CDKN2A, EGLN1, EP300, G3BP2, H3-3A, H3-4, H3C15, H3C2, HNF4A, HNRNPD, HOXB9, KAT7, MEAF6, MSX1, PADI4, PPFIA1, RELA, SUV39H1, TLX3, TP53, UBC, UBE2D2

Link: http://www.ncbi.nlm.nih.gov/gene/51147
